EXENDIN-3
Homo sapiens, Harmonizome dataset DGIdb Drug Targets 2026

A 39-membered polypeptide consisting of His, Ser, Asp, Gly, Thr, Phe, Thr, Ser, Asp, Leu, Ser, Lys, Gln, Met, Glu, Glu, Glu, Ala, Val, Arg, Leu, Phe, Ile, Glu, Trp, Leu, Lys, Asn, Gly, Gly, Pro, Ser, Ser, Gly, Ala, Pro, Pro, Pro and Ser-NH2 residues joined in sequence. It is isolated from venom of the Gila monster lizard Heloderma horridum. (Chemical Entities of Biological Interest Ontology, CHEBI_75469)

Link: https://dgidb.org/results?searchType=drug&searchTerms=EXENDIN-3
Set type: drug
Association: protein-drug associations by data aggregation and curation
Measurement: association by data aggregation

Genes (1):
- GLP1R (glucagon like peptide 1 receptor)
